Gene set: abnormal renal/urinary system physiology
Species: Mus musculus (genes given as human orthologs)
Database: Harmonizome dataset MPO Gene-Phenotype Associations
Description: any functional anomaly of any of the organs or tissues responsible for fluid volume regulation, regulating electrolytes, maintaining acid-base homeostasis, and elimination of water and water soluble waste products in an organism (Mammalian Phenotype Ontology, MP_0005502)
Link: http://www.informatics.jax.org/searches/Phat.cgi?id=MP:0005502
Set type: phenotype
Association: gene-phenotype associations from phenotyping studies of knockout mice
Measurement: association by various assays depending on phenotype

Genes (516):
HSD11B2, HSPA4L, ARSB, NCOA3, CXCR4, CD72, MEP1B, AKR1B1, TAL1, GALNS, HADH, NT5E, FOXC2, PDGFRB, HPD, WWTR1, ABCC4, WT1, MAS1, ATP12A, MAN2B1, REN, SUCNR1, EFS, FTO,
C3, FGFRL1, LAMA5, RO60, SLC5A2, VPS33A, GPX7, NOS2, SMAD3, MOCS1, GATA5, BICC1, CORO1A, GCDH, PDE8B, FASLG, SOSTDC1, NR3C2, PEX2, PAX2, VEGFA, PDCD1, GCM2, FOXO3, PIK3C2A,
GAMT, CCR2, DNASE1, FGF23, TREX1, SCNN1G, BSND, PRKACA, NFE2L2, PTPRC, C1GALT1, CLTRN, CTBS, HR, BHMT, RHCG, MYH11, RC3H1, NPHS2, OSR1, AQP2, LHCGR, ALDH5A1, ASH1L, HTR3A,
GPR132, IFNG, SLC34A2, SLC25A13, CAV1, NEUROD1, COL2A1, POU3F3, IL1R1, MYO1E, PTGS1, SLC5A8, UPK3A, TGFB2, GNB1L, SMARCAL1, GDF15, SLC6A19, ADIPOQ, CLCNKB, GUSB, FCGR2B, M6PR, ILK, HSPA1B,
DLG1, ATP6V1B1, THRA, CLDN2, RRM2B, GDNF, NAGLU, CEBPB, CLCN5, CORIN, SYK, CYS1, TRAF3IP2, CLDN7, AVPR2, PSAP, BAG6, VAV2, PDC, SOX9, AKR1A1, HRAS, AMPD2, SPP1, CRH,
CISD2, SLC19A3, HGD, AGA, GUCA2B, AQP3, AQP4, MKS1, MTUS1, CX3CR1, WDR83, NPPA, CD44, CD63, SCARA5, DRD3, DTNBP1, LRRK2, SLC16A10, BCL2, HMOX1, DDR1, KCNJ1, VAV3, PKD2,
TNFAIP3, ADCY6, CD59, HNF1A, FAT4, TRIM21, ASIP, BRAF, ESR2, FXYD4, GSTZ1, SLC26A6, PTTG1, SLC4A1, RPL22, HPS5, GRM1, ALMS1, PODXL, MIR192, ANO1, DRD2, ACE, CXCR3, SLC15A2,
KLF15, OXGR1, AQP11, WNT4, STAT3, ADORA3, PEPD, GRHPR, CLU, ERCC1, SLC13A2, SLC22A5, RASGRP1, CLDN4, MFGE8, SLC23A1, SLC22A12, AGTR1, SLC12A7, KCNMA1, CYP4F12, SLC22A6, SPTA1, ADAMTS1, RENBP,
CCNI, DCN, UROS, PTPRO, SLC14A1, PAH, LGMN, CR1L, HLA-DQB1, AHR, NPHS1, XPNPEP1, GSTK1, LGR4, GPR4, UMOD, PARP1, SPTB, MAP3K14, PCCA, P4HTM, TRPV5, ID2, OTC, FN3K,
SLC26A1, SLC4A4, POMC, KCNK5, WNT3A, SLC5A10, SIGLEC15, HP, IRS2, HPS1, VAMP8, COL4A5, IL12RB2, CHRM3, GNAS, CLN3, SLC25A19, CASR, KCNK1, HAL, TRPV4, SLC26A4, ITGA1, FBN1, SLC4A5,
SLC5A1, TIPARP, DTX1, BCAT2, CALD1, TRPV1, WAS, AGT, MAFB, C4A, NOS1, IDUA, C1QA, HPRT1, MEP1A, PKHD1, LAMC1, STAT4, INSR, BDKRB2, PKD1, CD55, SIRT1, PHEX, SCTR,
BCL2L11, GPRC6A, GOLM1, IDE, SERPINE1, NOTCH2, PDGFB, SGK1, DST, RELB, OIT3, SLC4A11, SLC13A1, CALCB, HPS4, SIAE, IL4, PLCG2, ACTN4, SLC9A3, NEU1, OAT, PRDX6, WNK1, CLDN16,
GADD45B, RASSF5, GIPC1, SCD, AGTRAP, SLC7A7, LGALS3, LRP2, ARHGDIA, CEBPD, ATP6V0A4, SLC4A9, NPHP3, TLR4, PPP3CA, CHRNA3, SLC34A1, INSL5, TXNIP, TUSC2, LAMB2, PDSS2, KIRREL1, GADD45A, CDKN1C,
LIN7C, BTD, TTC7A, TGFB1, SLCO2A1, GNE, WNK4, UPK2, UOX, WDPCP, LCAT, BLOC1S6, MAOB, INS, COL4A4, SLC1A1, MPV17, VDR, NEDD4L, AGTR2, SLC14A2, SOD2, PXMP2, COL4A3, CRIM1,
PCBD1, CYP4A11, APRT, TFAP2B, CDK4, SLC22A1, CTH, MMP17, AVP, KCNMB1, NEK8, DAPK1, UNC93B1, P2RX4, LMNA, AR, SLC12A1, DNAJC3, PTPN22, KIT, F2RL1, SGPL1, AGXT, SERPINC1, LEPR,
PRKAA2, PI4K2A, NEUROG3, TLR8, TNIP1, TRPM7, NFAT5, CHGA, ASL, MAFA, SLC25A23, GCG, SOCS2, MTA2, E2F2, TNS1, DBT, BLOC1S5, CYP27B1, MGAT2, DRD5, IGHM, ACADS, NOS3, LAT,
HMBS, DEFB1, DIO2, NXPH4, MAN2A1, SCARB2, ECI1, CYP24A1, POLB, CHRNB4, CCR1, LEP, PKN1, IKZF3, TAC1, CD151, NPR3, SIM1, THBS1, MMUT, FAH, MDK, TSHZ3, ESR1, FAS,
FERMT1, ETHE1, SLC12A3, ADM, TNNT3, SLC7A9, PGM3, COL4A1, ANK1, ZFHX3, NMNAT2, PTGER3, SLC3A1, MMP14, NCOA1, MAF, KRT7, CYP11B1, CTSA, TOP3B, STK39, JAK1, INVS, TNS2, AQP7,
SCARF1, CA2, MARK2, SLC6A18, GCK, AQP1, SLC22A8, HELLS, SLC34A3, CYP11B2, UPP1, TFCP2L1, LYN, MYH9, APCS, CD2AP, DIO1, RET, PNP, PLA2G4A, MYD88, NOX4, GLIS2, ADORA1, CD300LB,
PTGS2, SCNN1B, SLC2A9, BLOC1S4, MET, ABCA1, HPX, CFH, SLC4A8, PTGER1, ARID5B, STAT5B, ACADL, PRKDC, HADHA, TANK, APLNR, MTSS1, SLC26A7, HNRNPD, FOXI1, COMT, ABCC2, CYBB, GALC,
CDKN1A, IFT88, SOCS1, GAS6, NHERF1, XDH, PRKCD, TP63, TNFRSF13B, SCGB1A1, TLR2, CD1D, RGS4, LRPAP1, GATM, LYST
